GO term: 2 iron, 2 sulfur cluster binding
Species: Dictyostelium discoideum
Database: Gene Ontology annotations
Description: Binding to a 2 iron, 2 sulfur (2Fe-2S) cluster; this cluster consists of two iron atoms, with two inorganic sulfur atoms found between the irons and acting as bridging ligands.
Identifier: GO:0051537
Synonyms: 2 Fe 2 S cluster binding; 2 iron, 2 sulphur cluster binding; 2Fe-2S cluster binding; diiron disulfide cluster binding; diiron disulphide cluster binding; iron-sulfur cluster 2Fe-2S binding
Parent terms: is a iron-sulfur cluster binding
Aspect: molecular function
Evidence codes: IBA biological aspect of ancestor; IEA electronic annotation; ISS sequence or structural similarity

Genes annotated directly (3):
- DDB_G0267712 (hypothetical protein): enables, IEA; IBA
- sdhB (complex II, iron-sulfur protein subunit): enables, IEA; ISS
- xdh (xanthine dehydrogenase): enables, IEA; ISS

Genes annotated directly: enables, IEA (6):
DDB_G0280747, prpD, DDB_G0290027, ucr, rsc43, DDB_G0267486

Genes annotated directly: enables, IBA (5):
- DDB_G0274303 (hypothetical protein)
- DDB_G0283003 (hypothetical protein)
- DDB_G0284809 (HesB/YadR/YfhF domain-containing protein)
- fxn (hypothetical protein)
- isca1 (hypothetical protein)
